# Shukla-Vernon syndrome

Organism: Homo sapiens
Source: Alliance of Genome Resources disease annotations
Evidence codes: IAGP association of genotype and phenotype

A syndrome characterized by global developmental delay, variably impaired intellectual development, variable dysmorphic features, and behavioral abnormalities, including autism spectrum disorder and ADHD that has material basis in hemizygous mutation in the BCORL1 gene on chromosome Xq26.1.

Associated genes (1):
- BCORL1 (BCL6 corepressor like 1): implicated, IAGP

Identifier: DOID:0111841
Synonyms: BCORL1-RELATED CONDITION; SHUVER
Parent terms: is a X-linked recessive disease; is a syndrome; is a Neurodevelopmental Disorders
